# USF2 (upstream transcription factor 2, c-fos interacting)

Organism: Homo sapiens
Source: TFLink, small-scale evidence

Targets (100):
- SP1 (Sp1 transcription factor): chromatin immunoprecipitation assay, inferred by curator [GTRD, ReMap, TRED]; PMID 29126285, 27924024, 17202159
- SF1 (splicing factor 1): chromatin immunoprecipitation assay, electrophoretic mobility shift assay, inferred by curator [GTRD, HTRI, ReMap, TRRUST]; PMID 18165439, 29126285, 27924024, 29087512, 22900683
- IAPP (islet amyloid polypeptide): inferred by curator [TRED]; PMID 17202159
- IL3 (interleukin 3): inferred by curator [TRED]; PMID 17202159
- AVP (arginine vasopressin): inferred by curator [TRED]; PMID 17202159
- DFFB (DNA fragmentation factor subunit beta): chromatin immunoprecipitation assay, inferred by curator [GTRD, ReMap, TRED]; PMID 29126285, 27924024, 17202159
- INS (insulin): inferred by curator [TRED]; PMID 17202159
- CAD (carbamoyl-phosphate synthetase 2, aspartate transcarbamylase, and dihydroorotase): chromatin immunoprecipitation assay, inferred by curator [GTRD, ReMap, TRED]; PMID 29126285, 27924024, 17202159
- FMR1 (fragile X messenger ribonucleoprotein 1): chromatin immunoprecipitation assay, inferred by curator [FANTOM4_via_DoRothEA, GTRD, ReMap, TRED, TRRUST]; PMID 29126285, 20211142, 27924024, 11058604, 17202159, 29087512 and 1 more
- B4GALT5 (beta-1,4-galactosyltransferase 5): chromatin immunoprecipitation assay, inferred by curator [GTRD, TRED]; PMID 27924024, 17202159
- CEBPA (CCAAT enhancer binding protein alpha): chromatin immunoprecipitation assay, inferred by curator [GTRD, ReMap, TRED]; PMID 29126285, 27924024, 17202159
- CYP1A2 (cytochrome P450 family 1 subfamily A member 2): chromatin immunoprecipitation assay, electrophoretic mobility shift assay, inferred by curator [HTRI, TRED]; PMID 17202159, 12663044, 22900683
- FGA (fibrinogen alpha chain): inferred by curator [TRED]; PMID 17202159
- APOC3 (apolipoprotein C3): chromatin immunoprecipitation assay, inferred by curator [GTRD, TRED]; PMID 27924024, 17202159
- APOE (apolipoprotein E): chromatin immunoprecipitation assay, inferred by curator [GTRD, ReMap, TRED]; PMID 29126285, 27924024, 17202159
- LAMA4 (laminin subunit alpha 4): chromatin immunoprecipitation assay, inferred by curator [GTRD, TRED]; PMID 27924024, 17202159
- TGFB1 (transforming growth factor beta 1): chromatin immunoprecipitation assay, inferred by curator [GTRD, TRED, TRRUST]; PMID 15184388, 27924024, 14757763, 17202159, 29087512
- RORC (RAR related orphan receptor C): chromatin immunoprecipitation assay, inferred by curator [GTRD, IntAct_via_DoRothEA, ReMap]; PMID 22891280, 29126285, 27924024, 24234451
- LOC102724560 (cystathionine beta-synthase like): inferred by curator [TRED]; PMID 17202159
- APOA2 (apolipoprotein A2): chromatin immunoprecipitation assay, inferred by curator [GTRD, ReMap, TRED, TRRUST]; PMID 29126285, 27924024, 9880489, 17202159, 29087512
- SCYL1 (SCY1 like pseudokinase 1): chromatin immunoprecipitation assay, inferred by curator [GTRD, TRRUST]; PMID 12663664, 29087512, 27924024
- APOA5 (apolipoprotein A5): chromatin immunoprecipitation assay, inferred by curator [GTRD, ReMap, TRRUST]; PMID 29126285, 27924024, 29087512, 18572192, 15684402
- CALCA (calcitonin related polypeptide alpha): chromatin immunoprecipitation assay, inferred by curator [GTRD, TRED]; PMID 27924024, 17202159
- FCER1A (Fc epsilon receptor Ia): inferred by curator [TRED, TRRUST]; PMID 11180124, 17202159, 29087512
- SLC1A3 (solute carrier family 1 member 3): chromatin immunoprecipitation assay, inferred by curator [GTRD, TRED]; PMID 27924024, 17202159
- CEACAM6 (CEA cell adhesion molecule 6): chromatin immunoprecipitation assay, inferred by curator [GTRD, TRED]; PMID 27924024, 17202159
- TGFB2 (transforming growth factor beta 2): chromatin immunoprecipitation assay, electrophoretic mobility shift assay, inferred by curator [GTRD, HTRI, ReMap, TRED, TRRUST]; PMID 29126285, 29087512, 27924024, 11776974, 17202159, 8943301 and 1 more
- CXCR4 (C-X-C motif chemokine receptor 4): chromatin immunoprecipitation assay, inferred by curator [GTRD, TRED, TRRUST]; PMID 17202159, 29087512, 27924024, 10229837
- CD40LG (CD40 ligand): inferred by curator [TRRUST]; PMID 12663664, 29087512
- PDHX (pyruvate dehydrogenase complex component X): chromatin immunoprecipitation assay, inferred by curator [GTRD, TRRUST]; PMID 29087512, 10393088, 27924024
- ABCA1 (ATP binding cassette subfamily A member 1): chromatin immunoprecipitation assay, inferred by curator [GTRD, ReMap, TRED, TRRUST]; PMID 29126285, 11861672, 27924024, 17202159, 29087512
- TFF2 (trefoil factor 2): inferred by curator [TRED]; PMID 17202159
- FSHR (follicle stimulating hormone receptor): inferred by curator [TRED]; PMID 17202159
- DUSP1 (dual specificity phosphatase 1): chromatin immunoprecipitation assay, inferred by curator [GTRD, ReMap, TRED]; PMID 29126285, 27924024, 17202159
- CXCR2 (C-X-C motif chemokine receptor 2): inferred by curator [TRRUST]; PMID 29087512, 10229837
- SP3 (Sp3 transcription factor): chromatin immunoprecipitation assay, inferred by curator [GTRD, TRED]; PMID 27924024, 17202159
- BRCA1 (BRCA1 DNA repair associated): chromatin immunoprecipitation assay, inferred by curator [GTRD, ReMap, TRED, TRRUST]; PMID 29126285, 14502648, 27924024, 17202159, 29087512
- GLI1 (GLI family zinc finger 1): chromatin immunoprecipitation assay, inferred by curator [GTRD, ReMap, TRED]; PMID 29126285, 27924024, 17202159
- FBP1 (fructose-bisphosphatase 1): inferred by curator [TRED, TRRUST]; PMID 11023824, 17202159, 29087512
- IGF2R (insulin like growth factor 2 receptor): chromatin immunoprecipitation assay, inferred by curator [GTRD, ReMap, TRED, TRRUST]; PMID 29126285, 27924024, 12857727, 17202159, 29087512
- CEACAM5 (CEA cell adhesion molecule 5): chromatin immunoprecipitation assay, inferred by curator [GTRD, TRED, TRRUST]; PMID 17202159, 7876096, 29087512, 27924024
- CITED1 (Cbp/p300 interacting transactivator with ED-rich tail 1): inferred by curator [TRED]; PMID 17202159
- MYOC (myocilin): inferred by curator [TRED]; PMID 17202159
- GH2 (growth hormone 2): chromatin immunoprecipitation assay, inferred by curator [GTRD, TRED]; PMID 27924024, 17202159
- CYP19A1 (cytochrome P450 family 19 subfamily A member 1): inferred by curator [TRED, TRRUST]; PMID 17202159, 29087512, 12917334
- DUSP12 (dual specificity phosphatase 12): chromatin immunoprecipitation assay, inferred by curator [GTRD, TRED]; PMID 27924024, 17202159
- LIPE (lipase E, hormone sensitive type): chromatin immunoprecipitation assay, inferred by curator [GTRD, TRED]; PMID 27924024, 17202159
- ACACA (acetyl-CoA carboxylase alpha): chromatin immunoprecipitation assay, inferred by curator [GTRD, TRED]; PMID 27924024, 17202159
- TOP3A (DNA topoisomerase III alpha): chromatin immunoprecipitation assay, inferred by curator [GTRD, ReMap, TRED, TRRUST]; PMID 29126285, 11557042, 27924024, 17202159, 29087512
- APC (APC regulator of Wnt signaling pathway): chromatin immunoprecipitation assay, inferred by curator [FANTOM4_via_DoRothEA, GTRD, ReMap, TRED, TRRUST]; PMID 29126285, 20211142, 27924024, 17202159, 29087512, 11241666
- ALB (albumin): inferred by curator [TRED]; PMID 17202159
- PTPN6 (protein tyrosine phosphatase non-receptor type 6): chromatin immunoprecipitation assay, inferred by curator [GTRD, TRED, TRRUST]; PMID 17202159, 29087512, 27924024, 12071971
- CBS (cystathionine beta-synthase): inferred by curator [TRED]; PMID 17202159
- THBS1 (thrombospondin 1): chromatin immunoprecipitation assay, inferred by curator [GTRD, TRED, TRRUST]; PMID 17202159, 29087512, 27924024, 15184388
- CCNB1 (cyclin B1): chromatin immunoprecipitation assay, inferred by curator [GTRD, ReMap, TRED]; PMID 29126285, 27924024, 17202159
- CEACAM1 (CEA cell adhesion molecule 1): DNase I footprinting, chromatin immunoprecipitation assay, inferred by curator [GTRD, HTRI, TRED, TRRUST]; PMID 21050451, 8055923, 27924024, 17202159, 29087512, 22900683
- TCN2 (transcobalamin 2): chromatin immunoprecipitation assay, electrophoretic mobility shift assay, inferred by curator [GTRD, HTRI, ReMap, TRED, TRRUST]; PMID 29126285, 9774437, 27924024, 17202159, 29087512, 22900683
- CTSD (cathepsin D): chromatin immunoprecipitation assay, inferred by curator [GTRD, TRED, TRRUST]; PMID 9731700, 17202159, 29087512, 27924024
- PKLR (pyruvate kinase L/R): chromatin immunoprecipitation assay, inferred by curator [GTRD, TRED, TRRUST]; PMID 17202159, 29087512, 27924024, 7852331
- TNFRSF8 (TNF receptor superfamily member 8): chromatin immunoprecipitation assay, inferred by curator [GTRD, TRED]; PMID 27924024, 17202159
- MYH9 (myosin heavy chain 9): chromatin immunoprecipitation assay, inferred by curator [GTRD, ReMap, TRED, TRRUST]; PMID 29126285, 11467950, 27924024, 17202159, 29087512
- HIF1A (hypoxia inducible factor 1 subunit alpha): chromatin immunoprecipitation assay, inferred by curator [GTRD, ReMap, TRRUST]; PMID 23991099, 29087512, 29126285, 27924024
- LIPC (lipase C, hepatic type): chromatin immunoprecipitation assay, inferred by curator [GTRD, TRED, TRRUST]; PMID 19416648, 17202159, 29087512, 27924024
- B2M (beta-2-microglobulin): chromatin immunoprecipitation assay, inferred by curator [GTRD, ReMap, TRED, TRRUST]; PMID 29126285, 12480693, 27924024, 17202159, 29087512
- AR (androgen receptor): electrophoretic mobility shift assay, inferred by curator [HTRI]; PMID 15042619, 22900683
- CFTR (CF transmembrane conductance regulator): inferred by curator [TRRUST]; PMID 29087512, 23560079
- PF4 (platelet factor 4): inferred by curator [TRED, TRRUST]; PMID 17202159, 29087512, 15187018
- HOXB4 (homeobox B4): electrophoretic mobility shift assay, inferred by curator [HTRI, TRED, TRRUST]; PMID 12791656, 11085749, 17202159, 29087512, 22900683
- B4GALNT2 (beta-1,4-N-acetyl-galactosaminyltransferase 2 (SID blood group)): inferred by curator [TRED]; PMID 17202159
- EPAS1 (endothelial PAS domain protein 1): chromatin immunoprecipitation assay, inferred by curator [GTRD, TRRUST]; PMID 23991099, 29087512, 27924024
- CD2 (CD2 molecule): chromatin immunoprecipitation assay, inferred by curator [GTRD, TRED, TRRUST]; PMID 7929376, 17202159, 29087512, 27924024
- PSG1 (pregnancy specific beta-1-glycoprotein 1): inferred by curator [TRED]; PMID 17202159
- THRB (thyroid hormone receptor beta): chromatin immunoprecipitation assay, inferred by curator [GTRD, TRED]; PMID 27924024, 17202159
- GHRL (ghrelin and obestatin prepropeptide): inferred by curator [TRED]; PMID 17202159
- POU2F1 (POU class 2 homeobox 1): chromatin immunoprecipitation assay, inferred by curator [GTRD, ReMap, TRRUST]; PMID 18845576, 29087512, 29126285, 27924024
- PDX1 (pancreatic and duodenal homeobox 1): chromatin immunoprecipitation assay, inferred by curator [GTRD, ReMap, TRED, TRRUST]; PMID 29126285, 10393088, 27924024, 17202159, 29087512
- APP (amyloid beta precursor protein): chromatin immunoprecipitation assay, inferred by curator [GTRD, TRED]; PMID 27924024, 17202159
- SERPINE1 (serpin family E member 1): chromatin immunoprecipitation assay, inferred by curator [GTRD, ReMap, TRED]; PMID 29126285, 27924024, 17202159
- ASCL2 (achaete-scute family bHLH transcription factor 2): chromatin immunoprecipitation assay, inferred by curator [GTRD, TRRUST]; PMID 29087512, 27924024, 12917334
- ATP2A2 (ATPase sarcoplasmic/endoplasmic reticulum Ca2+ transporting 2): chromatin immunoprecipitation assay, inferred by curator [GTRD, TRED]; PMID 27924024, 17202159
- CGA (glycoprotein hormones, alpha polypeptide): inferred by curator [TRED]; PMID 17202159
- PTGS2 (prostaglandin-endoperoxide synthase 2): chromatin immunoprecipitation assay, inferred by curator [GTRD, HTRI, ReMap, TRED, TRRUST]; PMID 12057991, 29126285, 27924024, 17202159, 29087512, 22900683
- PIGR (polymeric immunoglobulin receptor): chromatin immunoprecipitation assay, inferred by curator [GTRD, ReMap, TRED, TRRUST]; PMID 29126285, 15864740, 27924024, 14644095, 17202159, 29087512
- BRCA2 (BRCA2 DNA repair associated): chromatin immunoprecipitation assay, inferred by curator [FANTOM4_via_DoRothEA, GTRD, ReMap, TRED, TRRUST]; PMID 12591928, 29126285, 10557089, 20211142, 27924024, 17202159 and 1 more
- SLC19A1 (solute carrier family 19 member 1): chromatin immunoprecipitation assay, inferred by curator [GTRD, TRED, TRRUST]; PMID 17202159, 29087512, 15214842, 27924024
- CHGA (chromogranin A): chromatin immunoprecipitation assay, inferred by curator [GTRD, TRED]; PMID 27924024, 17202159
- TYMS (thymidylate synthetase): chromatin immunoprecipitation assay, inferred by curator [GTRD, TRED]; PMID 27924024, 17202159
- CTSB (cathepsin B): chromatin immunoprecipitation assay, electrophoretic mobility shift assay, inferred by curator [GTRD, HTRI, ReMap, TRED, TRRUST]; PMID 29126285, 15276216, 14669984, 27924024, 17202159, 29087512 and 1 more
- NR5A1 (nuclear receptor subfamily 5 group A member 1): chromatin immunoprecipitation assay, inferred by curator [GTRD, ReMap, TRRUST]; PMID 29087512, 18165439, 29126285, 27924024
- P4HA1 (prolyl 4-hydroxylase subunit alpha 1): chromatin immunoprecipitation assay, inferred by curator [GTRD, HTRI, TRRUST]; PMID 22900683, 16488890, 29087512, 27924024
- DCK (deoxycytidine kinase): chromatin immunoprecipitation assay, electrophoretic mobility shift assay, inferred by curator [GTRD, HTRI]; PMID 27924024, 14514691, 22900683
- TERT (telomerase reverse transcriptase): chromatin immunoprecipitation assay, electrophoretic mobility shift assay, inferred by curator [GTRD, HTRI, TRED, TRRUST]; PMID 12044867, 12970752, 12941894, 27924024, 17202159, 29087512 and 1 more
- HMOX1 (heme oxygenase 1): chromatin immunoprecipitation assay, inferred by curator [GTRD, HTRI, TRED, TRRUST]; PMID 27924024, 15242350, 17202159, 29087512, 22900683
- G6PC2 (glucose-6-phosphatase catalytic subunit 2): inferred by curator [TRED]; PMID 17202159
- XRCC6 (X-ray repair cross complementing 6): chromatin immunoprecipitation assay, inferred by curator [GTRD, TRED]; PMID 27924024, 17202159
- ATP5F1A (ATP synthase F1 subunit alpha): chromatin immunoprecipitation assay, inferred by curator [GTRD, ReMap, TRED, TRRUST]; PMID 29126285, 10434034, 27924024, 17202159, 29087512
- CCND2 (cyclin D2): chromatin immunoprecipitation assay, inferred by curator [ReMap, TRED]; PMID 29126285, 17202159
- CEL (carboxyl ester lipase): inferred by curator [TRED]; PMID 17202159
- ASPH (aspartate beta-hydroxylase): chromatin immunoprecipitation assay, inferred by curator [GTRD, ReMap, TRRUST]; PMID 29126285, 29087512, 19087304, 27924024
- SERPINE2 (serpin family E member 2): chromatin immunoprecipitation assay, inferred by curator [GTRD, TRED]; PMID 27924024, 17202159
